# EOL1

Organism: Homo sapiens
Source: Harmonizome dataset CCLE Cell Line Gene CNV Profiles
Set type: cell line
Association: gene-cell line associations by copy number variation of gene across cell lines
Measurement: copy number variation by microarray

Human eosinophilic leukaemia cell line. (BRENDA Tissue and Enzyme Source Ontology, BTO_0002405)

High copy number (488):
TMEM231, CHST5, ABL2, COL26A1, COPS4, PLAC8, HPSE, COQ2, GPAT3, SEC31A, THAP9-AS1, SCD5, MIR575, LINC00575, LIN54, THAP9, ENOPH1, HNRNPDL, HNRNPD, OR10H2, CISD2, UBE2D3, TMEM150C, DMP1, DSPP,
HELQ, MRPS18C, ABRAXAS1, DDIT4L, EMCN, LOC256880, H2AZ1, BMP3, PRKG2, NKX6-1, IBSP, MIR5705, BDH2, SLC9B1, SLC9B2, NFKB1, DNAJB14, LAMTOR3, DAPP1, MTTP, LINC01088, TRMT10A, C4orf36, FGF5, HSD17B13,
LOC100506746, SPARCL1, HSD17B11, NUDT9, CENPE, CDS1, MIR4451, PPP3CA-DT, LINC01216, ADH7, C4orf17, KLHL8, TACR3, AIMP1, GIMD1, WDFY3-AS2, NAA11, GK2, PRDM8, PPP3CA, MANBA, LINC00989, ARHGEF38-IT1, PPA2, SLC39A8,
NEUROG2, MIR302D, MIR367, MIR302C, MIR302B, MIR302A, ZGRF1, LARP7, CXXC4, MIR1243, PAQR3, PCAT4, ADH1A, ADH1B, ADH1C, DKK2, PCNAP1, ADH6, PTPN13, GSTCD, ARSJ, ANXA3, TBCK, ARHGEF38, TET2,
LINC01094, SLC10A6, INTS12, WDFY3, MEPE, PAPSS1, FGF2, AP1AR, TIFA, ALPK1, ADH4, ADH5, NPNT, PRDM5, IL2, IL21, BBS12, CETN4P, ADAD1, BLTP1, SLC2A9, SGMS2, MIR1973, AFF1, SEC24B-AS1,
PITX2, SMIM43, PP12613, ANXA5, EXOSC9, CCNA2, BBS7, NUDT6, UGT8, MIR577, TRPC3, NDST4, HSP90AB3P, EIF4E, LOC100507053, MIR3684, METAP1, ENPEP, CFAP299, BMP2K, SMARCAD1, FRAS1, ANKRD50, LEF1-AS1, CYP2U1,
HADH, ANTXR2, ABCG2, FAM241A, PKD2, MAD2L1, PDHA2, HPGDS, SPP1, SOWAHB, NDNF, CCNI, SEPTIN11, MYOZ2, MRPL1, ELOVL6, HAND2-AS1, HAND2, ANK2, HMGB2, SAP30, SCRG1, HPGD, SEC24B, CAMK2D,
BANK1, HERC5, HERC6, PIGY, PYURF, PPM1K, ATOH1, ADAM29, OSTC, ETNPPL, RPL34, MIR4276, STBD1, STPG2, CXCL13, MIR4450, TRAM1L1, RASGEF1B, TNIP3, CEP44, FBXO8, CCNG2, ARLN, USP53, FABP2,
RAP1GDS1, CFI, PLA2G12A, CASP6, CNOT6L, MCUB, GALNT7, PLK4, HSPA4L, LEF1, MIR3138, LINC00290, SLC25A31, RPL34-DT, C4orf33, GLRA3, LINC01061, EGF, ART3, NUP54, GAR1, LRIT3, RRH, TSPAN5, FAT1,
COL25A1, FAM13A-AS1, PDLIM5, METTL14, WDR1, PCDH10, GPRIN3, MIR548G, INTU, TIGD2, HERC3, NAP1L5, SPRY1, FAT4, MIR2054, SPATA4, SPCS3, LINC01091, MIR548I2, SCARB2, FAM47E-STBD1, FAM47E, PDLIM3, CFAP96, CCDC110,
LRP2BP, UFSP2, ANKRD37, SULT1E1, PDE5A, CSN1S1, CSN2, THAP6, RCHY1, HTN3, STATH, HTN1, CSN1S2AP, CXCL10, CXCL11, ACSL1, MIR3945, LOC731424, SLED1, SYNPO2, SEC24D, RUFY3, DRD5, USO1, G3BP2,
SMR3B, STOX2, FAM13A, CEP170P1, CCDC158, LARP1B, ASB5, WDR17, LOC645513, FGG, FGB, FGA, CDKL2, ODAPH, SHROOM3, CXCL9, SULT1B1, UGT2A1, UGT2A2, DUX4L7, PGRMC2, CSN1S2BP, PRR27, UGT2B4, ODAM,
FDCSP, AGA, CSN3, OPRPN, LINC01093, NDST3, HELT, AMTN, SNHG8, SNORA24, CABS1, UTP3, JCHAIN, ENAM, NOAZFP, MFSD8, ABHD18, TLR3, LOC441025, PARM1, LRAT, RBM46, GRSF1, TBC1D9, PABPC4L,
DCHS2, TRAPPC11, PLRG1, RWDD4, SORBS2, NEIL3, MIR4798, POU4F2, SLC7A11, SFRP2, PCDH18, VEGFC, MGC45800, SDAD1, SP140L, DCK, CASP3, LINC00616, MUC7, GC, CENPU, CLDN22, CLDN24, LOC389247, ING2,
CDKN2AIP, NAAA, MTNR1A, AMBN, PRSS12, SMR3A, PPEF2, HTRA3, MAP9, NPY2R, RNF150, UCP1, BMPR1B, BTC, ARFIP1, FLJ36777, GRPEL1, TADA2B, CFAP184, LOC100129931, MIR4454, RNF175, TLR2, AFAP1-AS1, AFAP1,
LOC728175, CXCL2, LINC00499, LSM6, LINC01095, TBC1D14, SLC10A7, PSAPL1, CFAP97, SLC25A4, SNX25, MIR1305, MOB1B, UNC5C, EPGN, LOC100506122, ENPP6, TRIML2, ZFP42, GPR78, TRIML1, SH3TC1, TENM3, MIR3140, GUCY1B1,
SPOCK3, TDO2, ASIC5, ACOX3, ANXA2P1, FHDC1, TIGD4, ELMOD2, FLJ38576, F11, MAB21L2, TMEM154, TRMT44, SNCA-AS1, MND1, CIBAR1P2, WWC2-AS2, SNCA, TMEM131L, NSG1, F11-AS1, LINC01587, NOCT, EVC2, MIR378D1,
MSX1, CYTL1, ZNF827, IRF2, STX18, DCTD, RNU6-33P, RNU6-34P, ZBTB49, LYAR, TMEM128, AADAT, IL15, GATB, WFS1, LOC285484, ABLIM2, JAKMIP1, HMX1, LOC650293, EVC, NPFFR2, TRIM2, HSP90AA6P, COX18,
SLC7A11-AS1, CPZ, GNRHR, UBA6-DT, STAP1, BLOC1S4, S100P, MRFAP1L1, LOC93622, MRFAP1, MAN2B2, STX18-AS1, CYP4V2, KLKB1, PRSS48, SCOC-AS1, SCOC, CLGN, CXCL1, PF4V1, MIR4453, MIR4453HG, TTC29, MIR548T, MMAA,
C4orf51, CENPC, LOC339975, AREG, OTOP1, EDNRA, MIR4274, CLCN3, HPF1, SH3RF1, NEK1, PRAMEF1, TMPRSS11D

Low copy number (256):
ZNF727, SLC25A13, LIPG, ABCA1, NRXN1, OR13D1, LOC286367, OR13C9, OR13C4, OR13F1, RNF20, PPP3R2, OR13C8, OR13C3, NIPSNAP3B, NIPSNAP3A, SMC2, CREG2, LNX1-AS1, PGAP4, TMEFF1, CAVIN4, MSANTD3-TMEFF1, RPL21P44, NFAM1,
LNX1-AS2, MIR2278, MIR27B, MIR3074, MIR23B, MIR24-1, ALDOB, ZNF189, MRPL50, BAAT, GRIN3A, IFNA22P, FIP1L1, STX17-AS1, MSANTD3, PDGFRA, CCDC180, CHIC2, SLC35D2, XPA, NCBP1, ANP32B, HEMGN, TRMO, FOXE1,
TEX10, FANCC, TRIM14, NANS, LOC100132781, ZNF782, ZNF510, LOC441455, HABP4, PRXL2C, ZNF367, CTSV, GAS2L1P2, LOC158434, LOC100499484, SUGT1P4-STRA6LP-CCDC180, GSX2, HSD17B3, FBP1, FBP2, MIRLET7F1, MIRLET7A1, MIRLET7D, TMOD1, TDRD7,
SLC71A2, LINC02603, NUTM2F, BARX1, MIR4291, PTPDC1, TAL2, NINJ1, FAM120AOS, TMEM38B, DIP2C, LOC100128361, BICD2, ANKRD19P, SNORA84, MIR3651, LINC00475, NOL8, FGD3, STX17, OGN, ALG2, SEC61B, NR4A3, CDC14B,
GALNT12, ANKS6, FKTN, MIR548F4, LINC00092, LOC100132077, TSTD2, ZNF169, TBC1D2, QNG1, HNRNPK, MIR7-1, SLC28A3, OMD, FAM120A2P, ERP44, SLC44A1, LOC100128076, IPPK, FSD1L, SUSD3, ASPN, LNX1, SLC71A3P, TGFBR1,
LOC158435, RMI1, GKAP1, ISCA1, SPATA31D5P, SPATA31D4, TUT7, VAV3, IDNK, UBQLN1, FAM120A, WNK2, PHF2, CYLC2, PLPPR1, ZNF484, GAS1, LOC100506834, RPRD1A, AOPEP, INVS, KIF27, OR13C5, OR13C2, SPATA31D1,
SPATA31D3, GADD45G, LOC286238, MIR4289, S1PR3, TLE1, NAA35, NFIL3, LOC100129316, SPTLC1, MIR4670, LINC02872, LOC494127, MIR4290, CKS2, MIR3153, SPATA31C2, CDK20, CORO2A, KCNQ1, CTSLP8, GOLM1, SPATA31E1, LOC392364, LINC01501,
RASEF, ERCC6L2-AS1, ROR2, AUH, MIR3910-2, MIR3910-1, LOC100507346, ECM2, LOC286370, SECISBP2, ERCC6L2, LOC389765, NXNL2, CTSL, CTSL3P, LOC440173, CENPP, UNQ6494, TLE4, DIRAS2, LOC441454, SHC3, SEMA4D, SPIN1, C9orf153,
MIR548AU, RFK, RPSAP9, NTRK2, VPS13D, VPS13A-AS1, CEP78, FOXB2, PCA3, PSAT1, PCDH15, LOC286359, AGTPBP1, C9orf40, CARNMT1, GABBR2, TRPM6, IARS1, VPS13A, CARD19, ZFAND5, ALDH1A1, FLJ20518, RORB, NMRK1,
MIR204, GDA, PTCH1, CFAP95-DT, GNAQ, PTAR1, MAMDC2-AS1, C9orf57, SMC5-DT, CEMIP2, ADAMTS17, ANXA1, KLF9, SMC5, OSTF1, GNA14, FRMD3, ABHD17B, C9orf85, PRUNE2, SMYD3, CFAP95, PABIR1, TMEM252, PGM5-AS1,
CHODL, PRKACG, PGM5, COL15A1, BANCR, ENTREP1
